plasma membrane raft
Nakaseomyces glabratus CBS 138, Gene Ontology annotations

A membrane raft that is part of the plasma membrane.

Identifier: GO:0044853
Parent terms: is a membrane raft; is a plasma membrane region
Aspect: cellular component
Evidence codes: IEA electronic annotation

Genes annotated directly (2):
- CAGL0E06160g: located in, IEA
- CAGL0K03487g: located in, IEA
